NDUFV2-AS1
Homo sapiens, Enrichr library lncHUB lncRNA Co-Expression

Set type: genes whose expression correlates most with the named gene across public RNA-seq samples
Resource: https://amp.pharm.mssm.edu/lnchub/

Genes (100):
- TRPT1 (tRNA phosphotransferase 1)
- CFAP410 (cilia and flagella associated protein 410)
- ZBED11 (zinc finger BED-type containing 11)
- PET100 (PET100 cytochrome c oxidase chaperone)
- ELP6 (elongator acetyltransferase complex subunit 6)
- TMEM42 (transmembrane protein 42)
- INO80B-WBP1 (INO80B-WBP1 readthrough (NMD candidate))
- UQCC5 (ubiquinol-cytochrome c reductase complex assembly factor 5)
- B3GAT3 (beta-1,3-glucuronyltransferase 3)
- FAM228B (family with sequence similarity 228 member B)
- CCDC12 (coiled-coil domain containing 12)
- FBXL15 (F-box and leucine rich repeat protein 15)
- CDPF1 (cysteine rich DPF motif domain containing 1)
- ABHD14A (abhydrolase domain containing 14A)
- MDP1 (magnesium dependent phosphatase 1)
- SMIM11 (small integral membrane protein 11)
- ZFTRAF1 (zinc finger TRAF-type and ring finger containing 1)
- UCK1 (uridine-cytidine kinase 1)
- NICN1 (nicolin 1, tubulin polyglutamylase complex subunit)
- SNRNP35 (small nuclear ribonucleoprotein U11/U12 subunit 35)
- STKLD1 (serine/threonine kinase like domain containing 1)
- YBEY (ybeY metalloendoribonuclease)
- C11orf71 (chromosome 11 open reading frame 71)
- DET1 (DET1 partner of COP1 E3 ubiquitin ligase)
- LRRC24 (leucine rich repeat containing 24)
- CUTA (cutA divalent cation tolerance homolog)
- TPGS1 (tubulin polyglutamylase complex subunit 1)
- PCED1A (PC-esterase domain containing 1A)
- C3orf62 (chromosome 3 open reading frame 62)
- NDUFV2 (NADH:ubiquinone oxidoreductase core subunit V2)
- HEXIM2 (HEXIM P-TEFb complex subunit 2)
- DUSP28 (dual specificity phosphatase 28)
- PIN1 (peptidylprolyl cis/trans isomerase, NIMA-interacting 1)
- TUT1 (terminal uridylyl transferase 1, U6 snRNA-specific)
- PRKRIP1 (PRKR interacting protein 1)
- WDR83 (WD repeat domain 83)
- CIRBP (cold inducible RNA binding protein)
- SDR39U1 (short chain dehydrogenase/reductase family 39U member 1)
- TTLL1 (TTL family tubulin polyglutamylase complex subunit L1)
- TCEA2 (transcription elongation factor A2)
- HEXD (hexosaminidase D)
- NDUFAF3 (NADH:ubiquinone oxidoreductase complex assembly factor 3)
- RING1 (ring finger protein 1)
- C16orf86 (chromosome 16 open reading frame 86)
- ING5 (inhibitor of growth family member 5)
- DNAJC30 (DnaJ heat shock protein family (Hsp40) member C30)
- SH2B1 (SH2B adaptor protein 1)
- PPP1R3E (protein phosphatase 1 regulatory subunit 3E)
- ENDOV (endonuclease V)
- ELAC1 (elaC ribonuclease Z 1)
- MBLAC1 (metallo-beta-lactamase domain containing 1)
- ZNF446 (zinc finger protein 446)
- DMAP1 (DNA methyltransferase 1 associated protein 1)
- ZNF837 (zinc finger protein 837)
- MRPL53 (mitochondrial ribosomal protein L53)
- TMEM222 (transmembrane protein 222)
- YPEL1 (yippee like 1)
- HEMK1 (HemK methyltransferase 1, mitochondrial release factors N(5)-glutamine)
- MCRIP1 (MAPK regulated corepressor interacting protein 1)
- TRAPPC12 (trafficking protein particle complex subunit 12)
- ZNF821 (zinc finger protein 821)
- NDUFV3 (NADH:ubiquinone oxidoreductase subunit V3)
- ZNF580 (zinc finger protein 580)
- DNAJC4 (DnaJ heat shock protein family (Hsp40) member C4)
- NEIL1 (nei like DNA glycosylase 1)
- NPRL2 (NPR2 like, GATOR1 complex subunit)
- SMIM11B
- NFKBIL1 (NFKB inhibitor like 1)
- TAF6L (TATA-box binding protein associated factor 6 like)
- THTPA (thiamine triphosphatase)
- DHPS (deoxyhypusine synthase)
- C10orf143 (chromosome 10 open reading frame 143)
- CCDC106 (coiled-coil domain containing 106)
- ZNF599 (zinc finger protein 599)
- ZNF839 (zinc finger protein 839)
- GPR137 (G protein-coupled receptor 137)
- TMEM175 (transmembrane protein 175)
- DXO (decapping exoribonuclease)
- WBP1 (WW domain binding protein 1)
- B3GALT6 (beta-1,3-galactosyltransferase 6)
- ARIH2OS (ARIH2 opposite strand lncRNA)
- CYB5D2 (cytochrome b5 domain containing 2)
- SMDT1 (single-pass membrane protein with aspartate rich tail 1)
- PTOV1 (PTOV1 extended AT-hook containing adaptor protein)
- RNASEH2C (ribonuclease H2 subunit C)
- NAA80 (N-alpha-acetyltransferase 80, NatH catalytic subunit)
- ZNF688 (zinc finger protein 688)
- LY6G5C (lymphocyte antigen 6 family member G5C)
- NME3 (NME/NM23 nucleoside diphosphate kinase 3)
- TZMP1 (transition zone microprotein 1)
- DEAF1 (DEAF1 transcription factor)
- PEX39 (peroxisomal biogenesis factor 39)
- FMC1 (formation of mitochondrial complex V assembly factor 1)
- USE1 (unconventional SNARE in the ER 1)
- DALRD3 (DALR anticodon binding domain containing 3)
- BRICD5 (BRICHOS domain containing 5)
- CCDC142 (coiled-coil domain containing 142)
- OXLD1 (oxidoreductase like domain containing 1)
- INO80B (INO80 complex subunit B)
- SPATA24 (spermatogenesis associated 24)
